# Severe intellectual disability (part 1 of 2)

Organism: Homo sapiens
Source: Human Phenotype Ontology gene annotations

Severe intellectual disability (ID) is defined as a type of ID characterized by severely sub-average adaptive functioning and intellectual functioning, with an intelligence quotient (IQ) the range of 20-34.

Genes with this phenotype in their diseases (414):
- JKAMP: neurodevelopmental disorder with seizures and impaired intellectual and language development (OMIM:621533, 1/1)
- NCAPD3: Autosomal recessive primary microcephaly (ORPHA:2512, very frequent)
- CEP135 (centrosomal protein 135): microcephaly 8, primary, autosomal recessive (OMIM:614673, 2/2); Autosomal recessive primary microcephaly (ORPHA:2512, very frequent)
- PDHX: Pyruvate dehydrogenase E3-binding protein deficiency (ORPHA:255182, occasional)
- SMOC1: Microphthalmia with limb anomalies (ORPHA:1106, frequent)
- SASS6: microcephaly 14, primary, autosomal recessive (OMIM:616402, 4/4); Autosomal recessive primary microcephaly (ORPHA:2512, very frequent)
- CHD8: intellectual developmental disorder with autism and macrocephaly (OMIM:615032, 6/43)
- AHDC1: AHDC1-related intellectual disability - obstructive sleep apnea - mild dysmorphism syndrome (OMIM:615829, 6/15)
- TUBA1A: lissencephaly due to TUBA1A mutation (OMIM:611603)
- FAT4 (FAT atypical cadherin 4): Cerebrofacioarticular syndrome (ORPHA:314679, occasional)
- KDM2B: neurodevelopmental disorder with congenital cardiac defects and variable renal and ocular abnormalities (OMIM:621474, 2/6)
- PGAP2: Hyperphosphatasia-intellectual disability syndrome (ORPHA:247262, occasional); hyperphosphatasia with impaired intellectual development syndrome 3 (OMIM:614207, 3/3)
- CYB5A: Autosomal recessive methemoglobinemia (ORPHA:621, occasional)
- KLHL20: neurodevelopmental disorder with early-onset seizures, facial dysmorphism, and behavioral abnormalities (OMIM:621390, 7/7)
- UBA5: developmental and epileptic encephalopathy, 44 (OMIM:617132, 7/8)
- FGFR3: severe achondroplasia-developmental delay-acanthosis nigricans syndrome (OMIM:616482, 1/4); Severe achondroplasia-developmental delay-acanthosis nigricans syndrome (ORPHA:85165, very frequent)
- CYB5R3: Autosomal recessive methemoglobinemia (ORPHA:621, occasional)
- ACAT1: Beta-ketothiolase deficiency (ORPHA:134, very rare)
- PQBP1: X-linked intellectual disability, Sutherland-Haan type (ORPHA:93950, frequent)
- MAP2K1: cardiofaciocutaneous syndrome 1 (OMIM:115150, 1/1)
- TSHB: isolated thyroid-stimulating hormone deficiency (OMIM:275100)
- EPB41L1: intellectual disability, autosomal dominant 11 (OMIM:614257, 1/1)
- SLC13A5: Amelocerebrohypohidrotic syndrome (ORPHA:1946, very frequent)
- AP1S2: syndromic X-linked intellectual disability 5 (OMIM:304340)
- COPB2: Autosomal recessive primary microcephaly (ORPHA:2512, very frequent)
- TPR: intellectual developmental disorder, autosomal recessive 79 (OMIM:620393, 2/2)
- HTT: Lopes-Maciel-Rodan syndrome (OMIM:617435, 1/1)
- FOXE1: Athyreosis (ORPHA:95713, frequent)
- AMMECR1: Alport syndrome-intellectual disability-midface hypoplasia-elliptocytosis syndrome (ORPHA:86818, very frequent)
- ASXL3: Bainbridge-Ropers syndrome (ORPHA:352577, frequent)
- SHMT2: neurodevelopmental disorder with cardiomyopathy, spasticity, and brain abnormalities (OMIM:619121, 2/3)
- CHRNA7 (cholinergic receptor nicotinic alpha 7 subunit): chromosome 15q13.3 microdeletion syndrome (OMIM:612001, 3/18)
- CAMK2A: intellectual developmental disorder, autosomal recessive 63 (OMIM:618095, 2/2)
- LMX1B: 9q33.3q34.11 microdeletion syndrome (ORPHA:495818, very frequent)
- ATP9A: neurodevelopmental disorder with poor growth and behavioral abnormalities (OMIM:620242, 7/9)
- HERC1: Megalencephaly-severe kyphoscoliosis-overgrowth syndrome (ORPHA:457359, very frequent)
- HNMT: intellectual developmental disorder, autosomal recessive 51 (OMIM:616739)
- HNRNPU: 1q44 microdeletion syndrome (ORPHA:238769, very frequent)
- ACOX1: Peroxisomal acyl-CoA oxidase deficiency (ORPHA:2971, very frequent); peroxisomal acyl-CoA oxidase deficiency (OMIM:264470, 2/2)
- KCNJ11: Isolated permanent neonatal diabetes mellitus (ORPHA:99885, occasional)
- TRMT10A: Primary microcephaly-mild intellectual disability-young-onset diabetes syndrome (ORPHA:391408, occasional)
- PAFAH1B1: Lissencephaly due to LIS1 mutation (ORPHA:95232, frequent)
- DMPK (DM1 protein kinase): myotonic dystrophy type 1 (OMIM:160900)
- KCNC2: developmental and epileptic encephalopathy 103 (OMIM:619913, 1/1)
- PURA: Severe neonatal hypotonia-seizures-encephalopathy syndrome due to 5q31.3 microdeletion (ORPHA:314655, frequent)
- CCND2: megalencephaly-polymicrogyria-polydactyly-hydrocephalus syndrome 3 (OMIM:615938, 10/11)
- INS: Isolated permanent neonatal diabetes mellitus (ORPHA:99885, occasional)
- UGGT1: Congenital disorder of glycosylation, type IICC (OMIM:621381, 10/10)
- MYT1L: MYT1L-related developmental delay-intellectual disability-obesity syndrome (ORPHA:647799, occasional)
- EIF4A2: neurodevelopmental disorder with hypotonia and speech delay, with or without seizures (OMIM:620455, 4/4)
- PNKP: microcephaly, seizures, and developmental delay (OMIM:613402)
- YWHAZ: Popov-Chang syndrome (OMIM:618428, 1/1)
- CTNND2: Monosomy 5p syndrome (ORPHA:281, very frequent)
- EXT2: Seizures-scoliosis-macrocephaly syndrome (ORPHA:466926, occasional)
- HNRNPC: intellectual developmental disorder, autosomal dominant 74 (OMIM:620688, 2/2)
- ATP6V0C (ATPase H+ transporting V0 subunit c): epilepsy, early-onset, 3, with or without developmental delay (OMIM:620465, 4/4)
- GATAD2B: severe intellectual disability-poor language-strabismus-grimacing face-long fingers syndrome (OMIM:615074, 4/4); Severe intellectual disability-poor language-strabismus-grimacing face-long fingers syndrome (ORPHA:363686, frequent)
- PIGL: Hyperphosphatasia-intellectual disability syndrome (ORPHA:247262, occasional)
- GTPBP2: Jaberi-Elahi syndrome (OMIM:617988, 3/3)
- SEMA6B: epilepsy, progressive myoclonic, 11 (OMIM:618876, 4/4)
- MMADHC: Homocystinuria-megaloblastic anemia cblD type (OMIM:620952, 1/1)
- PRSS12: intellectual developmental disorder, autosomal recessive 1 (OMIM:249500, 5/5)
- GABRA5: developmental and epileptic encephalopathy, 79 (OMIM:618559, 2/2)
- GCK (glucokinase): Isolated permanent neonatal diabetes mellitus (ORPHA:99885, occasional)
- SCN8A: developmental and epileptic encephalopathy, 13 (OMIM:614558, 1/1)
- PIGU: glycosylphosphatidylinositol biosynthesis defect 21 (OMIM:618590, 1/5)
- OPHN1: X-linked intellectual disability-cerebellar hypoplasia syndrome (ORPHA:137831, frequent)
- PIGT (phosphatidylinositol glycan anchor biosynthesis class T): Intellectual disability-seizures-hypophosphatasia-ophthalmic-skeletal anomalies syndrome (ORPHA:369837, very frequent)
- PDCD6IP: Autosomal recessive primary microcephaly (ORPHA:2512, very frequent)
- SOX4: Coffin-Siris syndrome (ORPHA:1465, frequent)
- GRIA1: intellectual developmental disorder, autosomal recessive 76 (OMIM:619931, 1/1)
- NANS: spondyloepimetaphyseal dysplasia, Genevieve type (OMIM:610442)
- TRAPPC10: neurodevelopmental disorder with microcephaly, short stature, and speech delay (OMIM:620027, 10/10); Autosomal recessive primary microcephaly (ORPHA:2512, very frequent)
- DPAGT1: DPAGT1-CDG (ORPHA:86309, frequent)
- UBE3C: neurodevelopmental disorder with absent speech and movement and behavioral abnormalities (OMIM:620270, 3/3)
- BCAS3 (BCAS3 microtubule associated cell migration factor): Hengel-Maroofian-Schols syndrome (OMIM:619641, 14/14)
- PYCR2: Autosomal recessive primary microcephaly (ORPHA:2512, very frequent)
- AFG2A (AAA ATPase AFG2A): microcephaly-intellectual disability-sensorineural hearing loss-epilepsy-abnormal muscle tone syndrome (OMIM:616577); Microcephaly-intellectual disability-sensorineural hearing loss-epilepsy-abnormal muscle tone syndrome (ORPHA:457351, frequent)
- GRIA3: X-linked intellectual disability due to GRIA3 mutations (ORPHA:364028, occasional); syndromic X-linked intellectual disability 94 (OMIM:300699, 3/3)
- AP4B1: hereditary spastic paraplegia 47 (OMIM:614066, 3/3); Severe intellectual disability and progressive spastic paraplegia (ORPHA:280763, very frequent)
- SOBP: impaired intellectual development, anterior maxillary protrusion, and strabismus (OMIM:613671, 7/7)
- PIGG: Wolf-Hirschhorn syndrome (ORPHA:280, very frequent)
- FGF13: X-Linked Intellectual Developmental Disorder 110 (OMIM:301095, 3/3)
- KDM5C (lysine demethylase 5C): KDM5C-related syndromic X-linked intellectual disability (ORPHA:85279, very frequent); intellectual developmental disorder, X-linked, syndromic, Claes-Jensen type (OMIM:300534, 8/8)
- FOXP1: FOXP1 Syndrome (ORPHA:391372, frequent)
- FOXG1: FOXG1 syndrome due to 14q12 microdeletion (ORPHA:261144, very frequent); FOXG1 disorder (OMIM:613454, 11/11)
- TMEM237: Joubert syndrome 14 (OMIM:614424)
- DYNC1I2: neurodevelopmental disorder with microcephaly and structural brain anomalies (OMIM:618492, 5/5)
- PIK3CA: Hemimegalencephaly (ORPHA:99802, occasional)
- AMOTL1: craniofaciocardiohepatic syndrome (OMIM:621192, 1/1)
- TRIM8: focal segmental glomerulosclerosis and neurodevelopmental syndrome (OMIM:619428, 1/1)
- FRMD4A: Severe intellectual disability-corpus callosum agenesis-facial dysmorphism-cerebellar ataxia syndrome (ORPHA:466688, frequent)
- SLC1A2 (solute carrier family 1 member 2): developmental and epileptic encephalopathy, 41 (OMIM:617105, 1/3)
- FZR1: developmental and epileptic encephalopathy 109 (OMIM:620145, 2/3)
- OTX2: syndromic microphthalmia type 5 (OMIM:610125, 2/3)
- SLC25A15: ornithine translocase deficiency (OMIM:238970, 1/2)
- KIF7: Acrocallosal syndrome (ORPHA:36, very frequent); acrocallosal syndrome (OMIM:200990)
- GALNT2: congenital disorder of glycosylation, type iit (OMIM:618885, 6/7)
- ALG13: developmental and epileptic encephalopathy, 36 (OMIM:300884, 1/1)
- EEFSEC (eukaryotic elongation factor, selenocysteine-tRNA specific): neurodevelopmental disorder with progressive spasticity and brain abnormalities (OMIM:621102, 6/6)
- TSHR: Thyroid hypoplasia (ORPHA:95720, frequent); Athyreosis (ORPHA:95713, frequent)
- CRBN: intellectual developmental disorder, autosomal recessive 2 (OMIM:607417, 5/5)
- PAX8: Thyroid hypoplasia (ORPHA:95720, frequent); Athyreosis (ORPHA:95713, frequent); Thyroid ectopia (ORPHA:95712, frequent)
- SMARCD1: Coffin-Siris syndrome (ORPHA:1465, frequent)
- SARS1: Autosomal recessive primary microcephaly (ORPHA:2512, very frequent)
- OFD1: Joubert syndrome 10 (OMIM:300804, 9/9); Simpson-Golabi-Behmel syndrome type 2 (OMIM:300209, 3/3)
- SHROOM4: X-linked intellectual disability, Stocco Dos Santos type (ORPHA:85288, frequent)
- WDR81: cerebellar ataxia, impaired intellectual development, and dysequilibrium syndrome 2 (OMIM:610185)
- GMPPB: Congenital muscular dystrophy with intellectual disability (ORPHA:370968, occasional)
- PPP2R1A: Houge-Janssens syndrome 2 (OMIM:616362, 5/5)
- SATB1: KOHLSCHUTTER-TONZ SYNDROME-LIKE (OMIM:619229, 6/25)
- SNRPN: Prader-Willi syndrome due to translocation (ORPHA:177907, occasional)
- TBC1D20: Warburg micro syndrome 4 (OMIM:615663, 2/7); Micro syndrome (ORPHA:2510, very frequent)
- PSMC1: neurodevelopmental disorder with poor growth, spastic tetraplegia, and hearing loss (OMIM:620071, 1/1)
- MAP2K2: cardiofaciocutaneous syndrome 1 (OMIM:115150, 1/1)
- CTNNA2: cortical dysplasia, complex, with other brain malformations 9 (OMIM:618174, 6/6)
- MT-ATP6: NARP syndrome (ORPHA:644, frequent)
- ROGDI: Amelocerebrohypohidrotic syndrome (ORPHA:1946, very frequent); amelocerebrohypohidrotic syndrome (OMIM:226750)
- DPYSL5: Ritscher-Schinzel syndrome 4 (OMIM:619435, 8/8)
- RNU5B-1: neurodevelopmental disorder with seizures and joint laxity (OMIM:621302, 6/14)
- HNRNPK: Neurodevelopmental disorder-craniofacial dysmorphism-cardiac defect-skeletal anomalies syndrome due to a point mutation (ORPHA:453504, frequent); Neurodevelopmental disorder-craniofacial dysmorphism-cardiac defect-skeletal anomalies syndrome due to 9q21.3 microdeletion (ORPHA:352665, frequent)
- KMT2B: intellectual developmental disorder, autosomal dominant 68 (OMIM:619934, 1/1)
- THOC6: THOC6-related developmental delay-microcephaly-facial dysmorphism syndrome (ORPHA:363444, frequent)
- INPP4A (inositol polyphosphate-4-phosphatase type I A): neurodevelopmental disorder with growth impairment, quadriparesis, and poor or absent speech (OMIM:621354, 16/16)
- SLC26A4: Thyroid hypoplasia (ORPHA:95720, frequent); Athyreosis (ORPHA:95713, frequent)
- PUS3: severe growth deficiency-strabismus-extensive dermal melanocytosis-intellectual disability syndrome (OMIM:617051, 2/3)
- SMARCB1: Coffin-Siris syndrome (ORPHA:1465, frequent)
- RAC3: neurodevelopmental disorder with structural brain anomalies and dysmorphic facies (OMIM:618577, 5/5)
- MECP2: Proximal Xq28 duplication syndrome (ORPHA:1762, very frequent); X-linked intellectual disability-psychosis-macroorchidism syndrome (ORPHA:3077, frequent); severe neonatal-onset encephalopathy with microcephaly (OMIM:300673); 2 more
- PIGO: Hyperphosphatasia-intellectual disability syndrome (ORPHA:247262, occasional)
- LARGE1: muscular dystrophy-dystroglycanopathy (congenital with brain and eye anomalies), type A1 (OMIM:236670); Congenital muscular dystrophy with intellectual disability (ORPHA:370968, occasional)
- EIF2S3: MEHMO syndrome (ORPHA:85282, very frequent)
- NSD2: Wolf-Hirschhorn syndrome (ORPHA:280, very frequent); Wolf-Hirschhorn syndrome (OMIM:194190)
- GDI1: intellectual developmental disorder, X-linked 41 (OMIM:300849, 7/7)
- FRRS1L: developmental and epileptic encephalopathy, 37 (OMIM:616981, 8/8)
- SMC1A: Cornelia de Lange syndrome (ORPHA:199, very frequent)
- OCA2: Angelman syndrome due to maternal 15q11q13 deletion (ORPHA:98794, frequent)
- GABRA1: developmental and epileptic encephalopathy, 19 (OMIM:615744, 1/1)
- HDAC8: Cornelia de Lange syndrome (ORPHA:199, very frequent)
- SMARCE1: Coffin-Siris syndrome (ORPHA:1465, frequent)
- UBR5: neurodevelopmental disorder with speech delay and behavioral abnormalities (OMIM:621372, 1/1)
- NKX2-1: Athyreosis (ORPHA:95713, frequent)
- BCKDK: branched-chain keto acid dehydrogenase kinase deficiency (OMIM:614923, 15/16)
- PHC1: Autosomal recessive primary microcephaly (ORPHA:2512, very frequent)
- ZEB2: Mowat-Wilson syndrome (OMIM:235730, 22/22)
- ARID1B: Coffin-Siris syndrome (ORPHA:1465, frequent)
- NSD1: Sotos syndrome (ORPHA:821, occasional)
- BCAP31: severe motor and intellectual disabilities-sensorineural deafness-dystonia syndrome (OMIM:300475, 7/7)
- KAT6B: blepharophimosis - intellectual disability syndrome, SBBYS type (OMIM:603736, 19/19)
- HPD: tyrosinemia type III (OMIM:276710, 1/5)
- WHCR: Wolf-Hirschhorn syndrome (OMIM:194190)
- NFIX: 19p13.3 microduplication syndrome (ORPHA:447980, occasional); Malan overgrowth syndrome (ORPHA:420179, occasional)
- ALG14 (ALG14 UDP-N-acetylglucosaminyltransferase subunit): (OMIM:619031, 2/2)
- CIT: Autosomal recessive primary microcephaly (ORPHA:2512, very frequent)
- SOX11: Coffin-Siris syndrome (ORPHA:1465, frequent)
- INPP5E: MORM syndrome (ORPHA:75858, frequent)
- SLC9A6: Christianson syndrome (OMIM:300243)
- TCF4 (transcription factor 4): Pitt-Hopkins syndrome (OMIM:610954, 4/4)
- UBE3B: oculocerebrofacial syndrome, Kaufman type (OMIM:244450, 4/4)
- HNRNPH1 (heterogeneous nuclear ribonucleoprotein H1): neurodevelopmental disorder with craniofacial dysmorphism and skeletal defects (OMIM:620083, 1/1)
- ADGRG1: Bilateral frontoparietal polymicrogyria (ORPHA:101070, frequent)
- LRRC7: autosomal dominant intellectual developmental disorder 77 (OMIM:621415, 3/3)
- PEX5: rhizomelic chondrodysplasia punctata type 5 (OMIM:616716, 3/3)
- UNC13A: neurodevelopmental disorder with speech delay, movement abnormalities, and seizures (OMIM:621456, 1/1); neurodevelopmental disorder with hypotonia, epilepsy, and absent speech (OMIM:621455, 1/4)
- ERLIN2: Recessive intellectual disability-motor dysfunction-multiple joint contractures syndrome (ORPHA:280384, very frequent)
- RBSN: congenital myelofibrosis with anemia, neutropenia, developmental delay, and ocular abnormalities (OMIM:620939, 2/2)
- PDX1: Isolated permanent neonatal diabetes mellitus (ORPHA:99885, occasional)
- TRAPPC14: Autosomal recessive primary microcephaly (ORPHA:2512, very frequent)
- SLC35A2: SLC35A2-CDG (ORPHA:356961, frequent)
- TRAPPC6B: neurodevelopmental disorder with microcephaly, epilepsy, and brain atrophy (OMIM:617862, 6/6)
- UBE3A: Angelman syndrome (OMIM:105830, 27/27); Angelman syndrome due to maternal 15q11q13 deletion (ORPHA:98794, frequent)
- KCNE5: Alport syndrome-intellectual disability-midface hypoplasia-elliptocytosis syndrome (ORPHA:86818, very frequent)
- STXBP1: 9q33.3q34.11 microdeletion syndrome (ORPHA:495818, very frequent); developmental and epileptic encephalopathy, 4 (OMIM:612164)
- ZSCAN10: otofacial neurodevelopmental syndrome (OMIM:620910, 3/7)
- GTF3C3 (general transcription factor IIIC subunit 3): neurodevelopmental disorder with dysmorphic facies, brain anomalies, and seizures (OMIM:621201, 8/14)
- WARS1: Autosomal recessive primary microcephaly (ORPHA:2512, very frequent)
- NIN: Seckel syndrome 7 (OMIM:614851, 2/2); Microcephalic primordial dwarfism, Dauber type (ORPHA:319675, frequent)
- ZBTB18: intellectual developmental disorder, autosomal dominant 22 (OMIM:612337, 1/1)
- CTBP1: Wolf-Hirschhorn syndrome (ORPHA:280, very frequent); Wolf-Hirschhorn syndrome (OMIM:194190)
- CUL4B: X-linked intellectual disability, Cabezas type (ORPHA:85293, very frequent)
- CPAP: Autosomal recessive primary microcephaly (ORPHA:2512, very frequent)
- METTL5: Autosomal recessive primary microcephaly (ORPHA:2512, very frequent)
- PEX1: peroxisome biogenesis disorder 1A (Zellweger) (OMIM:214100)
- SMARCA2: intellectual disability-sparse hair-brachydactyly syndrome (OMIM:601358, 25/39)
- SATB2: SATB2-associated syndrome due to a pathogenic variant (ORPHA:576283, frequent); SATB2-associated syndrome due to a chromosomal rearrangement (ORPHA:251028, frequent); 2q32q33 deletion syndrome (ORPHA:251019, very frequent)
- NTRK2: developmental and epileptic encephalopathy, 58 (OMIM:617830)
- SRD5A3: Kahrizi syndrome (OMIM:612713, 3/3)
- TRAPPC9: Intellectual disability-obesity-brain malformations-facial dysmorphism syndrome (ORPHA:352530, very frequent)
- UBE4A: neurodevelopmental disorder with hypotonia and gross motor and speech delay (OMIM:619639, 8/8)
- FUCA1: Fucosidosis (ORPHA:349, very frequent)
- DPF2 (double PHD fingers 2): Coffin-Siris syndrome (ORPHA:1465, frequent)
- CHASERR: neurodevelopmental disorder with dysmorphic facies, absent speech and ambulation, and brain abnormalities (OMIM:621012, 3/3)
- MDGA2: developmental and epileptic encephalopathy 122 (OMIM:621608, 1/1)
- EHMT1 (euchromatic histone lysine methyltransferase 1): Kleefstra syndrome 1 (OMIM:610253)
- WBP4: NEURODEVELOPMENTAL DISORDER WITH HYPOTONIA, FEEDING DIFFICULTIES, FACIAL DYSMORPHISM, AND BRAIN ABNORMALITIES (OMIM:620852, 3/4)
- BRD4: Cornelia de Lange syndrome (ORPHA:199, very frequent)
- LETM1: Wolf-Hirschhorn syndrome (ORPHA:280, very frequent); Wolf-Hirschhorn syndrome (OMIM:194190)
- ALG2: congenital disorder of glycosylation, type Ii (OMIM:607906, 3/3)
- CLCN4: CLCN4-related X-linked intellectual disability syndrome (ORPHA:485350, frequent)
- ARID1A: Coffin-Siris syndrome (ORPHA:1465, frequent)
- SLC16A2: Allan-Herndon-Dudley syndrome (OMIM:300523)
- DAG1: Alpha-dystroglycan-related limb-girdle muscular dystrophy R16 (ORPHA:280333, frequent); Muscle-eye-brain disease with bilateral multicystic leucodystrophy (ORPHA:370997, frequent)
- NUP37: Autosomal recessive primary microcephaly (ORPHA:2512, very frequent)
- HSD17B10: HSD10 disease, infantile type (ORPHA:391428, occasional)
- PRMT7: Short stature-brachydactyly-obesity-global developmental delay syndrome (ORPHA:464288, frequent)
- DHX9 (DExH-box helicase 9): intellectual developmental disorder, autosomal dominant 75 (OMIM:620988, 4/11)
- DLAT: Pyruvate dehydrogenase E2 deficiency (ORPHA:79244, frequent)
- TBR1: intellectual developmental disorder with autism and speech delay (OMIM:606053, 2/2)
- AP4M1: hereditary spastic paraplegia 50 (OMIM:612936, 5/5); Severe intellectual disability and progressive spastic paraplegia (ORPHA:280763, very frequent)
- SPTAN1: developmental and epileptic encephalopathy, 5 (OMIM:613477)
- SLC2A1: encephalopathy due to GLUT1 deficiency (OMIM:606777, 1/3)
- PPP2R5D: Houge-Janssens syndrome type 1 (ORPHA:457279, frequent)
- MAU2: Cornelia de Lange syndrome 7 (OMIM:621570, 3/15); Cornelia de Lange syndrome (ORPHA:199, very frequent)
- VPS4A: cerebellar hypoplasia-intellectual disability-congenital microcephaly-dystonia-anemia-growth retardation syndrome (OMIM:619273, 6/6)
- PCDH19: PCDH19 clustering epilepsy (ORPHA:714652, occasional)
- AP4S1 (adaptor related protein complex 4 subunit sigma 1): hereditary spastic paraplegia 52 (OMIM:614067, 3/3); Severe intellectual disability and progressive spastic paraplegia (ORPHA:280763, very frequent)
- AMT: glycine encephalopathy 2 (OMIM:620398, 1/1)
- P4HTM: HIDEA syndrome (ORPHA:436141, obligate)

Identifier: HP:0010864
Synonyms: Early and severe mental retardation; Intellectual disability, severe; Mental retardation, severe; Severe mental retardation
Parent terms: is a Intellectual disability
